ARFGAP3 (Homo sapiens): relations recorded in MSigDB transcription factor motif sets

ARFGAP3 has its expression controlled by MEIS1; NRF1; SP1; XBP1.